Set: hsa-miR-197-3p
Species: Homo sapiens
Database: Harmonizome dataset MiRTarBase microRNA Targets
Link: http://mirtarbase.mbc.nctu.edu.tw/php/detail.php?mirtid=MIRT000215
Set type: microRNA
Association: target gene-microRNA associations from low-throughput or high-throughput microRNA targeting studies
Measurement: association by data aggregation

Genes (162):
ABCC3, ACTG1, ACTL9, ACVR1, ACVR1B, ADAR, ADIPOR1, AGO1, AGR2, AK3, ALMS1, ATF6B, ATP11A, ATP1A1, ATP2A2, BCR, C1orf115, CBX5, CCNA2, CCNG1, CDK10, CEP152, CES1, CHD4, CHIC2,
CHTOP, CKS1B, CLIC1, COL4A6, CPNE6, CPSF1, CPT1A, CYLD, DCBLD2, DGCR8, DNLZ, DPH1, DPYSL3, DYRK2, E2F4, EEF1A1, EHD2, EIF4H, FASN, FBXW7, FKBP4, FOXJ3, FOXO3, FUS, G3BP1,
GALT, GDF7, GOLGB1, GORASP2, GSTO1, H2AZ1, HMGN1, HNF4A, HNRNPA1, HNRNPA2B1, HNRNPD, HNRNPH1, HPN, HSPA1B, HSPA4, HSPD1, IARS2, IER3, IGF2-AS, IL1R1, INTS4, ISYNA1, JTB, KLC1, KLF10,
LDHB, LRP4, MAML1, MCM7, MED16, MED24, MEGF9, METTL4, MKRN1, MMP23A, MORC3, MORN2, MRPS16, MSI1, MT-ND6, MYH10, NEK4, NME2, NOA1, NSUN5, NUCLEOLIN, NUS1, OVCH2, PALD1, PALS2,
PBX2, PDCD4, PDZRN3, PEX13, PFAS, PHF20, PHPT1, PIPOX, PLCB3, PLEKHG2, PPIA, PPP2CA, PRIM1, PRKAR2A, PRKD2, PTBP3, RAB28, RAD23B, RAD51, RBM15B, RBM4, RFX1, RGS16, RNFT2, RPL13A,
RPL22, RPL7A, RSRC2, RUVBL1, RXRB, SCD, SETD1B, SH3BP2, SNX1, SOD1, SPART, SRCAP, STEAP2, STMN3, STRN, SUDS3, TAF4B, TCOF1, THEMIS2, TMX4, TRAP1, TRAPPC1, TSEN34, TSPAN3, TSPYL1,
TTC8, TUSC2, UMPS, USO1, VDAC1, WDR6, WNK1, ZNF175, ZNF208, ZNF302, ZNF318, ZNF354A
